Organism: Mus musculus
Source: MSigDB 2026.2.Mm, GO biological process

Members (209):
Ahcyl1, Snca, Gsto1, Slc26a7, Ethe1, Acadm, Nfe2l1, Pax8, Pla2g15, Abcc2, P4ha1, Fabp1, Gch1, Vnn3, Fmo1, Hmgn5, Gstt2, Duoxa1, Gsta1, Gstp2, Ckmt1, Crat, Gstm3, Gstt1, Oplah,
Ckm, Ctsb, Sult2a2, Abhd16a, Sod2, Plscr1, Pla2g2f, Lpcat3, Sephs2, Slc25a45, Slc16a10, Pla2g3, Iyd, Gsta3, Tpo, Mmachc, Sult2a8, Gsta4, Duox1, Acadl, Gata3, Sult2a4, Eif2ak3, Serinc5, Vnn1,
Gatm, Dio1, Glo1, Nfe2l2, Slco4a1, Hpn, Abhd16b, Shmt2, Hagh, Shmt1, Ckb, Dhfr, Duox2, Ndp, Pcyox1, Slc22a4, Mthfs, Sult1b1, Med1, Foxe1, Chac2, Gpx1, Bbox1, Aldh4a1, Sephs1,
Gstt3, Ggt7, Lipc, Sult2a1, Serinc2, Slc16a2, Cth, Hpgds, Dpep1, Dio2, Gclc, Nat8, Aaas, Ckmt2, Gstt4, Tyms, Ctsk, Pcyox1l, Ctns, Mthfd1, Gstm1, Mthfd2l, Mthfd1l, Aldh9a1, Gstz1,
Slc22a5, Mboat1, Gsto2, Egln2, Slc1a1, Atic, Gsta2, Abhd12, Ggh, Mgst1, Fkrp, Dio3, P4ha2, Ahcy, Slc7a11, Gss, Por, Sod1, Abhd12b, Cryaa, Ggt5, Pank2, Gamt, Duoxa2, Sult1a1,
Got2, Arl6ip5, Dmgdh, Aldh1l1, Mboat2, Adi1, Ftcd, Gstk1, Bhmt, Pla2g10, Gstm6, Mthfsl, Aasdhppt, Mthfd2, Cpt1a, Ero1b, Bhmt2, Apip, Ggt6, Gclm, Cndp2, Folh1, Chac1, Mgst2, Slco1c1,
G6pd2, Slc5a5, Prdx4, Hoga1, Slc46a1, Idh1, Gstm7, Nit1, Crym, Mri1, G6pdx, Abcc1, Mthfr, Mtr, Gstp1, Rnf7, Sult2a7, Enoph1, Mtap, Ggact, Folr1, Prodh2, Mtrr, Gsta5, Ahcyl2,
Lpcat4, Ptdss2, Sardh, Ctsl, Slc1a2, Gstm5, Serinc1, Ero1a, P4hb, Crot, Ptdss1, Fpgs, Scly, Aldh1l2, Sult2a3, Cpt1c, Cryab, Gsr, Nox1, Gstp3, Sult2a6, Ggt1, Cpt2, Txnrd3, Cga,
Sult2a5, Crtap, Gstm4, Gcnt4, Cpt1b, Tg, Gnmt, Gstm2, Cpq

Gene list: GOBP_MODIFIED_AMINO_ACID_METABOLIC_PROCESS
modified amino acid metabolic process
Exact source: GO:0006575
